RFX3 (regulatory factor X3) (part 3 of 3)
Homo sapiens, UniBind robust binding sites

Method: ChIP-seq peaks with a well-placed motif match, within 1000 bases of a transcription start site; from most of the collection's experiments

Genes with a site, most supported first, continued:
RNU6-1128P, DRG1, SFI1, PRR14L, AL008719.1, FBXO7, ENSG00000236054, LARGE1, TOM1, AL008635.1, Z82244.2, CIMIP4, MPST, ENSG00000287236, KCTD17, GGA1, PDXP, ANKRD54, MIR658, POLR2F, C22orf23, PICK1, MAFF, CBY1, FAM227A,
JOSD1, GTPBP1, SUN2, DNAL4, CBX6, ATF4, TNRC6B, ADSL, ENSG00000284431, MRTFA, SLC25A17, ST13, XPNPEP3, L3MBTL2, TOB2, ENSG00000289841, PHF5A, ACO2, POLR3H, SNU13, C22orf46P, CCDC134, SREBF2, CENPM, SMIM45,
NAGA, Z99716.2, SMDT1, NDUFA6, NDUFA6-DT, AL021878.2, PACSIN2, TTLL1, MCAT, AL008718.2, SMC1B, RIBC2, LOC124905134, GTSE1, GTSE1-DT, TBC1D22A, TRCR1, ZBED4, TUBGCP6, ENSG00000288871, PLXNB2, DENND6B, SCO2, MAPK8IP2, AC000050.1,
RABL2B, RPL23AP82, IL5RA, TRNT1, ITPR1, ITPR1-DT, LMCD1, ENSG00000227110, SSUH2, THUMPD3, AC026191.1, SETD5, CPNE9, JAGN1, IL17RC, ENSG00000288550, CRELD1, AC022007.1, VHL, TSEN2, RPL32, ENSG00000223398, ENSG00000228242, ENSG00000290044, XPC,
LSM3, SLC6A6, CCDC174, RBSN, ENSG00000289750, CAPN7, EAF1, METTL6, HACL1, BTD, ANKRD28, AC090953.2, DPH3, OXNAD1, AC090948.2, TBC1D5, LOC105376975, EFHB, SGO1, ENSG00000231304, THRB, ENSG00000228791, NEK10, AC099535.2, TGFBR2,
STT3B, ENSG00000288926, CNOT10, GLB1, TMPPE, FBXL2, LOC124909362, UBP1, MLH1, EPM2AIP1, GOLGA4, WDR48, SCN11A, GORASP1, TTC21A, LOC105377035, SLC25A38, AC104850.2, ZNF621, ULK4, SS18L2, SEC22C, ENSG00000289558, CCDC13, HIGD1A,
ENSG00000280571, POMGNT2, ZNF445, LARS2, LZTFL1, AC099782.2, KIF9, KLHL18, SMARCC1, DHX30, CDC25A, NME6, ENSG00000289043, PLXNB1, CCDC51, TMA7, ENSG00000164053, AC134772.1, TREX1, PFKFB4, CELSR3, ENSG00000228350, IP6K2, ENSG00000285416, DALRD3,
QRICH1, ENSG00000290315, QARS1, USP19, KLHDC8B, USP4, GPX1, DAG1, BSN, BSN-DT, GMPPB, IP6K1, RBM5, GNAI2, IFRD2, HYAL3, NAA80, TUSC2, ZMYND10, MAPKAPK3, MANF, ENSG00000288988, TEX264, LOC124906237, ABHD14B,
ABHD14A-ACY1, ABHD14A, ENSG00000272762, POC1A, GLYCTK, DNAH1, PHF7, BAP1, UQCC5, GLT8D1, SPCS1, NEK4, ACTR8, CCDC66, ARHGEF3, DNAH12, ARF4, ENSG00000272146, SLMAP, ABHD6, RPP14, HTD2, PDHB, ACOX2, CFAP20DC,
ENSG00000243295, FHIT, SUCLG2, SUCLG2-DT, TMF1, ARL6IP5, FOXP1, ENSG00000270562, SHQ1, FAM86DP, LINC02018, CHMP2B, CGGBP1, ZNF654, LOC128031834, C3orf38, ARL13B, PROS1, ARL6, ST3GAL6, ENSG00000239445, SENP7, PCNP, RPL24, ENSG00000244119,
CEP97, NXPE3, CBLB, ENSG00000288848, IFT57, PLCXD2, SLC35A5, ATG3, CFAP44, SPICE1, ENSG00000285943, ATP6V1A, NAA50, AC108693.2, ZDHHC23, AC128687.2, QTRT2, CCDC191, DRD3, ZBTB20, IGSF11, TMEM39A, TIMMDC1, ENSG00000272662, RABL3,
GTF2E1, GOLGB1, ENSG00000288868, WDR5B, WDR5B-DT, HSPBAP1, HACD2, ENSG00000239523, SNX4, FAM86JP, LINC02614, AC092903.2, LOC124909426, CHCHD6, PODXL2, ENSG00000285600, RUVBL1, EEFSEC, RPN1, RAB7A, CFAP92, COPG1, ENSG00000206417, RPL32P3, EFCAB12,
MBD4, IFT122, FAM86HP, AC130888.1, PIK3R4, ASTE1, NEK11, MRPL3, LOC105374114, CPNE4, UBA5, ACAD11, NPHP3, NPHP3-AS1, NPHP3-ACAD11, TOPBP1, ENSG00000291042, SRPRB, AC080128.2, AMOTL2, MSL2, PCCB, STAG1, STAG1-DT, NME9,
CEP70, FAIM, MRPS22, COPB2, COPB2-DT, NMNAT3, ZBTB38, LRRC78P, RNF7, ENSG00000285558, ATR, U2SURP, U2SURP-AS1, DIPK2A, LNCSRLR, HLTF, HLTF-AS1, CP, TM4SF4, EEF1A1P45, PFN2, SERP1, EIF2A, ERICH6, ERICH6-AS1,
AADACP1, RPL21P42, ARHGEF26, ARHGEF26-AS1, DHX36, PLCH1, AC104472.1, MISO1, SSR3, LEKR1, CCNL1, RNA5SP146, AC092944.1, RSRC1, MLF1, MLF1-DT, GFM1, IFT80, SMC4, ZBBX, GOLIM4, ENSG00000206120, MYNN, LRRC34, LRRIQ4,
EIF5A2, AC061708.1, ECT2, MFN1, NDUFB5, MRPL47, ENSG00000288698, PEX5L, PEX5L-AS2, TTC14, TTC14-DT, CCDC39-AS1, CCDC39, DNAJC19, SOX2-OT, MCCC1, SNHG33, PARL, RPSAP31, ENSG00000283765, DVL3, ALG3, EEF1AKMT4, EEF1AKMT4-ECE2, CLCN2,
POLR2H, THPO, ENSG00000289500, VPS8, EHHADH, MIR5588, MAP3K13, SENP2, DNAJB11, TBCCD1, EIF4A2, AC112907.3, ST6GAL1, MASP1, LOC101929130, SST, BCL6, ENSG00000289331, ENSG00000290021, CCDC50, OPA1, EEF1A1P23, ENSG00000231770, LSG1, ACAP2,
TFRC, PCYT1A, DYNLT2B, TM4SF19-AS1, ENSG00000272741, PIGX, CEP19, PAK2, DLG1, BDH1, RUBCN, LRCH3, DRC9, RPL35A, LMLN, ZNF721, ABCA11P, PIGG, SLC26A1, UVSSA, LETM1, NICOL1, POLN, HAUS3, ENSG00000290263,
ZFYVE28, CFAP99, ADD1, LRPAP1, FAM86EP, ENSG00000253917, LYAR, ZBTB49, STX18, STX18-AS1, WFS1, KIAA0232, TADA2B, CFAP184, GRPEL1, SH3TC1, ACOX3, TRMT44, LOC105369250, FAM86KP, SLC2A9-AS1, RAB28, BOD1L1, MIR5091, CPEB2,
CPEB2-DT, FBXL5, AC104656.1, NCAPG, DCAF16, LCORL, PACRGL, KCNIP4, ENSG00000250243, DHX15, PI4K2B, SEPSECS, ENSG00000281501, ZCCHC4, RBPJ, TBC1D19, WDR19, ENSG00000249207, UGDH, UGDH-AS1, ENSG00000205794, SLC30A9, KCTD8, COMMD8, LOC107986277,
ATP10D, ENSG00000286294, NFXL1, SPATA18, SNORA26, DANCR, LOC107986281, MIR4449, FIP1L1, ENSG00000282278, CHIC2, ENSG00000287534, CLOCK, ENSG00000272969, CEP135, EXOC1-AS1, AASDH, ENSG00000269921, ENSG00000283156, ENSG00000290817, PAICS, PPAT, SRP72, ENSG00000289393, SPMAP2L,
UGT2B10, ENSG00000248547, ENSG00000251685, UTP3, COX18, ANKRD17, ANKRD17-DT, MTHFD2L, AC093677.2, AREG, RCHY1, THAP6, G3BP2, SDAD1, NUP54, ENSG00000286074, FAM47E, FAM47E-STBD1, STBD1, ENSG00000289515, CCNI, ENSG00000289496, MRPL1, ANTXR2, CFAP299,
RASGEF1B, SEC31A, LIN54, CDS1, WDFY3, WDFY3-AS2, MAPK10, PTPN13, AFF1, C4orf36, ENSG00000284968, NUDT9, TIGD2, LOC105377329, SMARCAD1, SMARCAD1-DT, STPG2, ADH5, LOC100507053, ADH6, MTTP, TRMT10A, LAMTOR3, SLC9B2, GSTCD,
INTS12, PAPSS1, RPL34, RPL34-DT, OSTC, ELOVL6, ENSG00000288913, AP1AR, ENSG00000260526, ZGRF1, LARP7, ANK2, CAMK2D, SEC24D, USP53, ENSG00000178636, ARLN, GTF2IP12, ENSG00000291203, MAD2L1, ENSG00000250938, EXOSC9, CCNA2, BBS7, BBS7-DT,
BBS12, ENSG00000224786, SPRY1, LINC01091, ANKRD50, INTU, PLK4, MFSD8, ABHD18, PGRMC2, SCLT1, C4orf33, SCOC, ENSG00000196951, CLGN, ELMOD2, TBC1D9-AS1, SMARCA5, OTUD4, C4orf51, TTC29, LRBA, RPS3A, FHIP1A, FHIP1A-DT,
FBXW7, MIR4453HG, MIR4453, ARFIP1, TIGD4, AC093599.1, TRIM2, ENSG00000288637, FGA, PPID, RAPGEF2, NAF1, MSMO1, CPE, DDX60L, NEK1, CLCN3, ENSG00000198948, SPATA4, AGA-DT, WWC2, WWC2-AS2, TRAPPC11, RWDD4, LINC02363,
ENSG00000271538, CENPU, SLC25A4, SNX25, CFAP97, ANKRD37, SORBS2, F11, ENSG00000248925, PDCD6, PDCD6-AHRR, SLC12A7, NDUFS6, MRPL36, ICE1, ICE1-DT, CFAP90, LINC02226, MIR4458HG, AC091965.1, LOC100419318, CCT5, ATPSCKMT, CMBL, DNAH5,
ANKH, ENSG00000272057, ZNF622, ENSG00000289112, MYO10, PURPL, GOLPH3, ENSG00000272086, MTMR12, SUB1, RAI14, TTC23L, TTC23L-AS1, SPEF2, SKP2, LMBRD2, ENSG00000248461, RICTOR, ENSG00000289196, PRKAA1, ENSG00000288911, RPL37, RIMOC1, ENSG00000177738, ENSG00000251131,
ANXA2R, ANXA2R-AS1, NIM1K, HMGCS1, TMEM267, AC114956.3, PARP8, ENSG00000289056, PELO-AS1, CCNO, CCNO-DT, ANKRD55-AS1, SETD9, AC008937.1, PLK2, PDE4D, PDE4D-AS1, ERCC8, NDUFAF2, SMIM15, ENSG00000251279, LINC02057, IPO11, LRRC70, SREK1IP1,
CWC27, PPWD1, CENPK, TRIM23, TRAPPC13, SHLD3, SREK1, AC025442.1, PIK3R1, ENSG00000248884, SLC30A5, CCNB1, AC010273.2, CENPH, ENSG00000280187, KGD4, CDK7, MARVELD2, BDP1, MCCC2, TNPO1, ENSG00000249085, FCHO2, ENSG00000272081, HEXB,
ENC1, AC116337.4, HMGCR, AC008897.2, CERT1, POLK, POC5, AGGF1, ENSG00000285000, PDE8B, TBCA, SCAMP1, SCAMP1-AS1, JMY, HOMER1, TENT2, MTX3, SERINC5, ENSG00000288741, ZFYVE16, ENSG00000289317, FAM151B, FAM151B-DT, SSBP2, XRCC4,
TMEM167A, RASA1, POLR3G, MBLAC2, AC123595.1, AC123595.2, ARRDC3-AS1, NR2F1, MIR2277, ENSG00000287180, SLF1, KIAA0825, AC025766.1, RHOBTB3, GGCTP1, CAST, RIOK2, AC008883.3, FAM174A, FAM174A-DT, SLCO4C1, FBXL17, ENSG00000286503, FER, MAN2A1,
ENSG00000271849, TMEM232, SLC25A46, WDR36, AC008572.1, STARD4, STARD4-AS1, DCP2, MCC, TRIM36, TMED7, TMED7-TICAM2, ATG12, AP3S1, SRFBP1, SNX24, CEP120, MARCHF3, LYRM7, RAPGEF6, LINC02863, IRF1, RAD50, KIF3A, SHROOM1,
GDF9, UQCRQ, ZCCHC10, ENSG00000287054, HSPA4, ENSG00000279691, AC113410.4, LOC105379178, C5orf15, SKP1, CDKL3, UBE2B, ENSG00000273345, AC005355.1, LINC01843, JADE2, SAR1B, TGFBI, HNRNPA0, NME5, BRD8, KIF20A, MATR3, SPATA24, PURA,
LOC124900193, CYSTM1, IK, NDUFA2, MIR3655, ZMAT2, VTRNA1-1, ENSG00000292256, VTRNA1-2, VTRNA1-3, ENSG00000288892, PCDHB2, DIAPH1, ENSG00000228737, ENSG00000287726, SPRY4, FGF1, ARHGAP26, MIR5197, YIPF5, KCTD16, SH3RF2, GRXCR2, RPL35AP17, ENSG00000239602,
FBXO38, ENSG00000247199, ABLIM3, GRPEL2, ENSG00000285736, CSNK1A1, CAMK2A, RBM22, SMIM3, ZNF300, GPX3, G3BP1, ATOX1, LOC100652758, LARP1, FAXDC2, CNOT8, SOX30, THG1L, RNF145, AC134043.2, SLU7, CCNG1, ENSG00000254186, HMMR,
NUDCD2, MAT2B, ENSG00000253978, PANK3, NPM1, STK10, DUSP1, LOC105377730, ENSG00000289170, BNIP1, ENSG00000253172, BOD1, ENSG00000253428, CPEB4, NOP16, HIGD2A, FAF2, RN7SL684P, FGFR4, LMAN2, PRR7, ENSG00000246334, DDX41, RUFY1, HNRNPH1,
CANX, MRNIP, MRNIP-DT, GFPT2, MGAT1, ENSG00000280161, LINC01962, ENSG00000250222, AC008443.9, TRIM41, RACK1, SNORD95, TRIM52, ENSG00000248275, DUSP22, ENSG00000287265, WRNIP1, SERPINB1, MIR4645, SERPINB6, RIPK1, ENSG00000272277, BPHL, PSMG4, RPP40,
LYRM4-AS1, AL136361.1, EEF1E1, LOC105374910, ENSG00000265818, GCNT2, PAK1IP1, C6orf52, TMEM14B, TMEM14B-DT, ENSG00000272162, MAK, NEDD9, TMEM170B, LOC101928253, PHACTR1, ENSG00000145979, ENSG00000289257, MCUR1, RNF182, MYLIP, FAM8A1, ENSG00000286885, KDM1B, RNF144B,
LNC-LBCS, E2F3, ENSG00000289981, MRS2, KIAA0319, C6orf62, LINC02828, ARMH2, SCGN, ENSG00000290217, LINC02980, H4C2, H3C2, H3C3, HFE, H4C3, H2BC4, ENSG00000291336, ENSG00000216331, H4C5, H2AC10P, H2BC10, ENSG00000290789, H4C8, ENSG00000289447,
ABT1, ZNF184, AL021918.5, LINC01012, H2BC13, H2AC13, H4C11, H4C12, ZNF165, AL121944.1, AL358933.1, ZSCAN16-AS1, ZSCAN9, ZKSCAN4, ZSCAN26, ENSG00000276302, LINC00533, ENSG00000224157, TRIM27, ENSG00000204709, HCG15, PPP1R11, TRIM39, HCG18, RPP21,
HLA-E, LINC02569, PRR3, GNL1, ABCF1, ENSG00000290047, ATAT1, DHX16, MDC1, TUBB, HCG20, VARS2, MICA, LTB, LY6G5C, CLIC1, MSH5, MSH5-SAPCD1, VWA7, HSPA1A, HSPA1L, ENSG00000289637, HSPA1B, ENSG00000289829, SKIC2,
NELFE, WHR1, DXO, FKBPL, PRRT1, PPT2, PPT2-EGFL8, LOC100507547, ENSG00000285085, RNF5, AGPAT1, TAP1, PSMB9, BRD2, AL645941.3, MIR219A1, RING1, ENSG00000288751, VPS52, RPS18, RGL2, ENSG00000289100, TAPBP, KIFC1, SYNGAP1,
ZBTB9, ENSG00000274259, LEMD2, NUDT3, RPS10, RPS10-NUDT3, SNRPC, ANKS1A, SCUBE3, ZNF76, SRPK1, SRSF3, CDKN1A, DINOL, PPIL1, MTCH1, PIM1, CCDC167, BTBD9, KIF6, TFEB, TOMM6, BYSL, MED20, ENSG00000288721,
CCND3, RPL7L1, PEX39, AL035587.3, CNPY3, ENSG00000287825, PEX6, KLHDC3, MEA1, CUL7, TJAP1, POLR1C, LRRC73, YIPF3, XPO5, POLH, LOC124901321, SLC29A1, DRC5, AARS2, CYP39A1, SLC25A27, TNFRSF21, PTCHD4, AL353138.1,
MCM3, EFHC1, PAQR8, CILK1, FBXO9, LOC128031835, GCLC, LINC01564, ZNF451, BAG2, ENSG00000226803, PRIM2, PTP4A1, AL135905.1, LOC128125822, LMBRD1, FAM135A, FAM135A-AS1, SDHAF4, MTO1, EEF1A1, ENSG00000229862, CDC50A, TMEM30A-DT, IRAK1BP1,
HMGN3, LCA5, AL391840.3, LINC02542, DOP1A, PGM3, RWDD2A, CYB5R4, CEP162, SNX14, SYNCRIP, ENSG00000271793, ZNF292, LOC124901355, ENSG00000213204, CFAP206, SLC35A1, AKIRIN2, RNGTT, ENSG00000280277, ENSG00000289931, PNRC1, PNRC1-DT, PM20D2, PM20D2-AS1,
LYRM2, MANEA, MANEA-DT, KLHL32, COQ3, PNISR, ENSG00000228506, USP45, TSTD3P, CCNC, ASCC3, ENSG00000260000, HACE1, ENSG00000271099, RTN4IP1, QRSL1, PDSS2, SCML4, ARMC2, SESN1, CEP57L1, CD164, AL359711.2, SMPD2, PPIL6,
FIG4, AK9, WASF1, CDC40, GTF3C6, RPF2, SLC60A2, SLC60A2-DT, REV3L, TRAF3IP2-AS1, TUBE1, FAM229B, ENSG00000289198, MARCKS, HDAC2, ENSG00000228624, FRK, DSE, TSPYL4, TSPYL1, RSPH4A, KPNA5, GOPC, NUS1, ENSG00000289372,
ASF1A, FAM184A, TBC1D32, ENSG00000277408, HDDC2, NCOA7, HINT3, TRMT11, SMLR1, EPB41L2, MED23, ENPP3, CCN2, LINC01013, VNN3P, TBPL1, LOC128092253, AL121970.1, HBS1L, LOC124901405, AHI1, AHI1-DT, PDE7B-AS1, BCLAF1, AL135902.2,
IFNGR1, TNFAIP3, ENSG00000237499, ARFGEF3, NHSL1, CCDC28A, CCDC28A-AS1, CITED2, ENSG00000234147, VTA1, NMBR, AIG1, PEX3, ADAT2, RNA5SP221, LTV1, SF3B5, SHPRH, ADGB, ADGB-DT, AL138916.1, STXBP5-AS1, SASH1, PPIL4, LATS1,
LOC645967, RAET1K, CCDC170, SYNE1-AS1, VIP, MTRF1L, ARID1B, SERAC1, GTF2H5, DYNLT1, RSPH3, TAGAP-AS1, SLC22A3, PACRG, PRKN, SFT2D1, LOC100289495, MPC1, ENSG00000261420, ENSG00000280057, CEP43, Z94721.1, ENSG00000272980, Z94721.3, AL121935.2,
AL353747.2, WDR27, C6orf120, ENSG00000285733, PHF10, AL354892.1, AL354892.2, LINC00574, FAM120B, AL731684.1, DNAAF5, PRKAR1B, ADAP1, COX19, AC073957.1, CHLSN, ZFAND2A, ZFAND2A-DT, AC102953.2, INTS1, PSMG3, PSMG3-AS1, ENSG00000205971, BRAT1, IQCE,
AMZ1, RN7SKP130, AP5Z1, RADIL, TNRC18, ENSG00000290091, AC092171.4, ACTB, RNF216, AC004895.1, USP42, FAM220A, SMIM10L3, INTS15, RPA3, UMAD1, ENSG00000283549, GLCCI1, ARL4A, ETV1, ANKMY2, BZW2, SNX13, ENSG00000279048, POLR1F,
DNAH11, RAPGEF5, TOMM7, ENSG00000286703, KLHL7, ENSG00000230658, MALSU1, IGF2BP3, CYCS, SNX10, SNX10-AS1, SKAP2, ENSG00000253552, HOXA-AS3, HIBADH, TAX1BP1, TAX1BP1-AS1, CREB5, ENSG00000235669, PRR15, ENSG00000223813, ENSG00000227014, GARS1, ENSG00000196295, AC018637.1,
LSM5, NT5C3A, BBS9, ENSG00000228015, DPY19L1, ENSG00000287249, HERPUD2, HERPUD2-AS1, SEPTIN7, SEPTIN7-DT, MATCAP2, ANLN, STARD3NL, ENSG00000188185, MPLKIP, SUGCT, MRPS24, UBE2D4, POLM, POLD2, NUDCD3, NPC1L1, DDX56, TMED4, AC004938.2,
OGDH, PPIA, CCM2, NACAD, IGFBP1, TNS3, C7orf57, UPP1, DDC-AS1, COBL, ENSG00000218586, ZNF713, ENSG00000249773, CHCHD2, ENSG00000289108, TPST1, ENSG00000289177, GTF2IRD1P1, TMEM248, SBDS, ENSG00000291153, PMS2P4, POM121, AC211476.2, PMS2P7,
STAG3L3, NSUN5, ELN-AS1, RFC2, GTF2I, PMS2P3, RHBDD2, POR, MIR4651, TMEM120A, STYXL1, MDH2, CCDC146, ENSG00000214439, ENSG00000291121, GSAP, ENSG00000273341, AC003988.1, DBF4, SLC25A40, STEAP2, STEAP2-AS1, CFAP69, ENSG00000289836, AKAP9,
CYP51A1, CYP51A1-AS1, ANKIB1, KRIT1, ENSG00000285953, ENSG00000289027, GATAD1, TMBIM7P, PPP1R9A, SEM1, CCZ1P1, ENSG00000284707, ARPC1A, ENSG00000284292, LOC105375421, ARPC1B, PDAP1, BUD31, PTCD1, CPSF4, ZNF394, ZKSCAN5, ZSCAN25, CYP3A43, TRIM4,
LOC105375423, ZNF3, MCM7, AP4M1, TAF6, CNPY4, LAMTOR4, ENSG00000288976, TRAPPC14, AGFG2, ACTL6B, GNB2, POP7, UFSP1, MUC12-AS1, TRIM56, SERPINE1, AP1S1, PLOD3, ZNHIT1, FIS1, IFT22, ORAI2, ALKBH4, LRWD1,
MIR5090, FAM185A, AC105052.5, FBXL13, ARMC10, NAPEPLD, DPY19L2P2, PMPCB, ENSG00000228393, RINT1, EFCAB10, ATXN7L1, PRKAR2B, CBLL1, CBLL1-AS1, CAPZA2, ENSG00000227573, CADPS2, IQUB, NDUFA5, WASL, WASL-DT, POT1, ENSG00000224897, RBM28,
RNU7-27P, TNPO3, TPI1P2, SMKR1, KLHDC10, TMEM209, SSMEM1, CEP41, MEST, LINC-PINT, CHCHD3, RNU6-92P, EXOC4, LRGUK, BPGM, CALD1, AGBL3, AC083870.1, TMEM140, CYREN, AC083862.3, NUP205, MTPN, TRIM24, IFT56,
UBN2, MKRN1, DENND2A, ENSG00000285904, BRAF, MRPS33, GSTK1, TMEM139, ZYX, FAM131B-AS2, TCAF1, OR2F1, ENSG00000286171, AC073140.2, RNY3, PDIA4, ZNF398, ZNF862, ACTR3C, LRRC61, ENSG00000188707, REPIN1, ZNF775-AS1, ABCB8, CDK5,
SLC4A2, LOC128092247, CHPF2, NUB1, XRCC2, RBM33, RBM33-DT, AC009403.2, ESYT2, DYNC2I1, ENSG00000279852, TDRP, CLN8, KBTBD11-OT1, AGPAT5, ENSG00000249898, FAM86B3P, ERI1, TNKS, MTMR9, AF131216.4, FAM167A, FDFT1, AC069185.1, FAM86B1,
AC145124.1, FAM86B2, DLC1, ENSG00000253257, C8orf48, MICU3, ENSG00000289225, ENSG00000254054, PCM1, NAT1, XPO7, DMTN, ENSG00000254064, SLC39A14, CCAR2, DOCK5, KCTD9, CDCA2, EPHX2, CLU, CCDC25, RNU6-1276P, ESCO2, FBXO16, SARAF,
AC044849.1, DCTN6, DCTN6-DT, GTF2E2, UBXN8, AC124067.4, AC137579.2, BRF2, RAB11FIP1, ASH2L, PLPP5, LETM2, ADAM9, TM2D2, TCIM, GINS4, ENSG00000271938, ENSG00000289603, AP3M2, AC103724.3, POLB, VDAC3, MCM4, PRKDC, RB1CC1,
ENSG00000288818, TCEA1, LINC01602, UBXN2B, SDCBP, RAB2A, ENSG00000251396, CLVS1, ASPH, MIR4470, AC091173.1, ARMC1, MTFR1, ADHFE1, ENSG00000285791, AC009879.4, VCPIP1, C8orf44-SGK3, PPP1R42, CSPP1, COPS5, RPL7, ELOC, GDAP1, AC103952.1,
HNF4G, ZC2HC1A, ENSG00000286675, HEY1, LINC01607, AC009812.1, IMPA1, SLC10A5, SNX16, LINC02235, E2F5, ENSG00000260493, RBIS, NBN, OTUD6B, OTUD6B-AS1, TRIQK, CIBAR1, CIBAR1-DT, TMEM67, RAD54B, INTS8, NDUFAF6, CFAP418, CFAP418-AS1,
CPQ, RPL30, ENSG00000288752, POLR2K, SPAG1, PABPC1, YWHAZ, ZNF706, RRM2B, ENSG00000246263, UBR5, KLF10, LOC101927245, ENSG00000289653, AZIN1, ENSG00000253320, ATP6V1C1, AP003550.1, CTHRC1, SLC25A32, DCAF13, EIF3E, EMC2, NUDCD1, ENY2,
EBAG9, EBAG9UORF, SYBU, MAL2, MTBP, MRPL13, SNTB1-AS2, ENSG00000253819, ZHX2, ENSG00000272384, DERL1, TBC1D31, KLHL38, FAM91A1, TYW2, RNF139, RNF139-DT, SQLE, SQLE-DT, NSMCE2, WASHC5, CASC11, DNAAF11, ZFAT, AC083843.2,
ENSG00000289405, KHDRBS3, AC040914.1, LINC02055, CHRAC1, AGO2, ENSG00000280303, SLC45A4, LOC101928087, ENSG00000289411, JRK, ENSG00000253196, RHPN1, RHPN1-AS1, MAFA, ZC3H3, RN7SKP175, AC067930.8, ZNF623, MAPK15, SACK1H, IQANK1, MIR4664, PUF60, ENSG00000287222,
PLEC, PARP10, EXOSC4, AC109322.1, MIR6847, ENSG00000290230, CYC1, DGAT1, SCRT1, CPSF1, AC233992.3, VPS28, PPP1R16A, ARHGAP39, ZNF251, C8orf33, KANK1, VLDLR, VLDLR-AS1, PUM3, ENSG00000289552, RFX3, ENSG00000232104, ENSG00000288963, SPATA6L,
RCL1, JAK2, ERMP1, RANBP6, SNAPC3, SAXO1, RRAGA, DENND4C, RPS6, CDKN2A, CDKN2B-AS1, AL449423.1, IFT74, IFT74-AS1, ACO1, RIGI, NDUFB6, DNAJA1, APTX, SMU1, NOL6, UBE2R2, DCAF12, ENSG00000227383, NUDT2,
KIF24, DNAI1, FAM219A, RPP25L, DCTN3, VCP, STOML2, UNC13B, RUSC2, AL133410.2, SPAG8, TMEM8B, FAM221B, ENSG00000285645, CLTA, GNE, RNF38, MELK, AL512604.3, EBLN3P, GRHPR, ZBTB5, TOMM5, ENSG00000256966, EXOSC3,
FAM27C, FXN, ENSG00000285130, CFAP95, CFAP95-DT, SMC5, ENSG00000268364, ENSG00000289159, ZFAND5, ENSG00000288865, C9orf40, ENSG00000203321, RFK, VPS13A, VPS13A-AS1, CEP78, ENSG00000289440, FRMD3-AS1, UBQLN1, UBQLN1-AS1, KIF27, QNG1, NAA35, AL161447.2, DAPK1,
CTSL, SPIN1, LOC124902204, CKS2, SECISBP2, SPTLC1, CENPP, NOL8, FAM120AOS, PTPDC1, ZNF169, LINC02603, ENSG00000286850, PCAT7, AOPEP, AL157936.1, PTCH1, AL354861.3, ERCC6L2-AS1, ERCC6L2, SLC35D2, AL133477.3, PRXL2C, TRMO, AL499604.1,
CORO2A, MIR6854, TBC1D2, SEC61B, ALG2, NR4A3, TEX10, ENSG00000230328, RNF20, PGAP4, SMC2, NIPSNAP3A, SLC44A1, FSD1L, FKTN, FKTN-AS1, RAD23B, KLF4, ELP1, ABITRAM, CTNNAL1, EPB41L4B, DNAJC25, DNAJC25-GNG10, LRRC37A5P,
UGCG, SUSD1, ENSG00000225513, HSDL2, KIAA1958, ENSG00000230185, SNX30, SNX30-DT, ZNF883, ENSG00000291094, ZFP37, PRPF4, CDC26, WDR31, POLE3, C9orf43, RGS3, AL138895.1, WHRN, ATP6V1G1, CDK5RAP2, C5, CNTRL, RAB14, STOM,
LOC102723324, DAB2IP, TTLL11, NDUFA8, MORN5, RBM18, MRRF, RC3H2, ZBTB6, PSMB7, WDR38, RABEPK, ENSG00000229582, NIBAN2, STXBP1, CFAP157, TTC16, PTRH1, TOR2A, CDK9, MIR3960, MIR2861, EEIG1, SLC25A25, NAIF1,
AL360268.1, ENSG00000234771, GOLGA2, SWI5, TRUB2, COQ4, ODF2, SPTAN1, LOC101929270, DYNC2I2, ZER1, NUP188, DOLK, MIGA2, IER5L, ENSG00000204055, C9orf78, USP20, GPR107, ENSG00000289226, ASS1, ABL1, LOC128092248, NUP214, MED27,
TTF1, CFAP77, GTF3C4, DDX31, AK8, SPACA9, SURF6, CACFD1, BRD3OS, MRPS2, PIERCE1, TMEM250, SNAPC4, PMPCA, ENTR1, SEC16A, C9orf163, SNHG7, SNORA17A, SNORA17B, ENSG00000281808, TMEM141, ENSG00000272896, ENSG00000273066, ENSG00000272679,
AJM1, PHPT1, ENSG00000288873, FBXW5, C8G, NPDC1, MAN1B1, MAN1B1-DT, SLC34A3, TUBB4B, TOR4A, DPH7, EHMT1, ARRDC1-AS1, PPP2R3B, AL732314.6, TBL1X, MSL3, ENSG00000282840, OFD1, TRAPPC2, GEMIN8, MOSPD2, FANCB, PIGA,
ACE2, ACE2-DT, CDKL5, PPEF1, CXorf58, APOO, PCYT1B, GK, DYNLT3, MID1IP1, AF241728.2, ENSG00000238123, DDX3X, ZNF674-AS1, ZNF674, RP2, ZNF182, SPACA5, WDR13, PCSK1N, SLC35A2, OTUD5, RNU6-722P, ENSG00000288908, SMC1A,
RIBC1, PHF8, VCF2, LINC01278, ZC3H12B, ZC4H2, IGBP1, RTL5, JPX, ENSG00000274430, ENSG00000276784, RLIM, UPRT, MIR325HG, PGK1, BRWD3, LOC124905202, APOOL, CSTF2, GLA, HNRNPH2, ENSG00000223546, LL0XNC01-250H12.3, MORF4L2, ENSG00000231154,
SLC25A53, RADX, DNAAF6, NUP62CL, IL13RA2, LONRF3, NKAP, ENSG00000282933, ENSG00000101883, NKAPP1, SLC25A14, FIRRE, CCDC160, ENSG00000291054, ENSG00000176289, AC244197.2, NSDHL, CETN2, ABCD1, BCAP31, DDX3Y
